# GOBP_INTRACELLULAR_NITROGEN_HOMEOSTASIS

Organism: Mus musculus
Source: MSigDB 2026.2.Mm, GO biological process

intracellular nitrogen homeostasis

Members (6):
Abcc1, Asl, Bax, Bcl2, Glul, Nr1h4

Exact source: GO:0141067
